GO term: somite rostral/caudal axis specification
Species: Mus musculus
Database: Gene Ontology annotations
Description: The establishment, maintenance and elaboration of the rostro-caudal axis of a somite, prior to the morphological formation of a somite boundary.
Identifier: GO:0032525
Synonyms: somite rostrocaudal axis specification
Parent terms: is a embryonic axis specification; is a anterior/posterior axis specification; part of somitogenesis
Aspect: biological process
Evidence codes: IBA biological aspect of ancestor; IDA direct assay; IGI genetic interaction; IMP mutant phenotype; ISS sequence or structural similarity

Genes annotated directly (14):
- Ripply2 (ripply transcriptional repressor 2): acts upstream of or within, IGI with Ripply1 PMID:20346937 | involved in, IDA PMID:16326386
- Epb41l5 (erythrocyte membrane protein band 4.1 like 5): acts upstream of or within, IMP PMID:18794329
- Gdf3 (growth differentiation factor 3): acts upstream of or within, IMP PMID:16368929
- Foxa2 (forkhead box A2): acts upstream of or within, IMP PMID:11291865
- Mesp2 (mesoderm posterior 2): acts upstream of or within, IMP PMID:20346937 | involved in, IBA
- Mesp1 (mesoderm posterior 1): involved in, IBA
- Lhx1 (LIM homeobox protein 1): acts upstream of or within, IMP PMID:11291865
- Ripply1 (ripply transcriptional repressor 1): acts upstream of or within, IGI with Ripply2 PMID:20346937 | involved in, ISS
- Kdm6a (lysine (K)-specific demethylase 6A): acts upstream of or within, IMP PMID:22949634
- Tmed2 (transmembrane p24 trafficking protein 2): acts upstream of or within, IMP PMID:20178780
- Otx2 (orthodenticle homeobox 2): acts upstream of or within, IMP PMID:11291865
- Smad4 (SMAD family member 4): acts upstream of or within, IMP PMID:9420335
- Nrarp (Notch-regulated ankyrin repeat protein): acts upstream of or within, IMP PMID:21998026
- Tbx6 (T-box 6): acts upstream of or within, IDA PMID:20346937
